regulation of centrosome duplication (GO:0010824)
Caenorhabditis elegans, WormEnrichr library GO Biological Process 2018

Set type: genes annotated to a Gene Ontology biological process

Genes (13):
- atx-2 (Ataxin-2 homolog;Sm domain-containing protein)
- cul-1 (Cullin-1)
- gen-1 (GEN1 Holliday junction resolvase homolog)
- lin-23 (F-box domain-containing protein;F-box/WD repeat-containing protein lin-23)
- sel-10 (F-box/WD repeat-containing protein sel-10)
- skr-1 (Skp1-related protein)
- skr-2 (Skp1-related protein)
- sun-1 (Sun domain-containing protein 1)
- szy-2 (Protein phosphatase inhibitor 2)
- szy-20 (SUZ domain-containing protein;Suppressor of zyg-1 protein 20)
- szy-4 (Suppressor of ZYg-1)
- xpg-1 (XPG (Xeroderma Pigmentosum group G) DNA repair gene homolog)
- zyg-1 (putative serine/threonine-protein kinase zyg-1)
